Organism: Homo sapiens
Source: Gene Ontology annotations
Aspect: biological process
Evidence codes: IBA biological aspect of ancestor; IEA electronic annotation

Genes annotated directly (1):
- RAD52 (RAD52 DNA repair protein): involved in, IEA; IBA

Further genes annotated to more specific terms (5):
SLX1A, RBBP8, SLX4, RNF138, HELQ

GO term: double-strand break repair via single-strand annealing
Repair of a DSB made between two repeated sequences oriented in the same direction occurs primarily by the single strand annealing pathway. The ends of the break are processed by a 5' to 3' exonuclease, exposing complementary single-strand regions of the direct repeats that can anneal, resulting in a deletion of the unique DNA between the direct repeats.
Identifier: GO:0045002
Parent terms: is a double-strand break repair
Child terms with annotated genes: DNA double-strand break processing involved in repair via single-strand annealing (6)
